GO term: RNA uridylyltransferase activity
Species: Sus scrofa
Database: Gene Ontology annotations
Description: Catalysis of the reaction: UTP + RNA(n) = diphosphate + RNA(n+1).
Identifier: GO:0050265
Synonyms: poly(U) polymerase activity; polynucleotide uridylyltransferase activity; UTP:RNA uridylyltransferase activity
Parent terms: is a uridylyltransferase activity; is a catalytic activity, acting on RNA
Aspect: molecular function
Evidence codes: IBA biological aspect of ancestor; IEA electronic annotation

Genes annotated directly (2):
- TUT4 (terminal uridylyl transferase 4): enables, IEA; IBA
- TUT1 (terminal uridylyl transferase 1, U6 snRNA-specific): enables, IEA; IBA
